Organism: Drosophila melanogaster
Source: Gene Ontology annotations
Aspect: biological process
Evidence codes: TAS traceable author statement

Genes annotated directly (1):
- stx (stuxnet): involved in, TAS PMID:41548216

GO term: sleep homeostasis
A homeostatic process in which the drive for sleep increases sleep propensity with prolonged wakefulness.
Identifier: GO:0160060
Parent terms: is a multicellular organismal-level homeostasis
